RS-39604
Homo sapiens, Probes & Drugs

Targets (21):
- ADRA1A (adrenoceptor alpha 1A): biochemical pActivity 6.4
- ALDH1A1 (aldehyde dehydrogenase 1 family member A1): biochemical pActivity 4.42
- CHRM1 (cholinergic receptor muscarinic 1): biochemical pActivity 6.0
- CHRM2 (cholinergic receptor muscarinic 2): biochemical pActivity 6.0
- CYP2C19 (cytochrome P450 family 2 subfamily C member 19): biochemical pActivity 4.8
- CYP2D6 (cytochrome P450 family 2 subfamily D member 6 (gene/pseudogene)): biochemical pActivity 6.1
- CYP3A4 (cytochrome P450 family 3 subfamily A member 4): biochemical pActivity 5.7
- DRD1 (dopamine receptor D1): biochemical pActivity 6.0
- DRD2 (dopamine receptor D2): biochemical pActivity 6.0
- FFP: biochemical pActivity 4.3
- GRIN1 (glutamate ionotropic receptor NMDA type subunit 1): biochemical pActivity 6.0
- HTR2C (5-hydroxytryptamine receptor 2C): biochemical pActivity 6.1
- HTR3A (5-hydroxytryptamine receptor 3A): biochemical pActivity 6.0
- HTR4 (5-hydroxytryptamine receptor 4): biochemical pActivity 9.1
- KMT2A (lysine methyltransferase 2A): biochemical pActivity 4.4
- MEN1 (menin 1): biochemical pActivity 4.4
- OPRM1 (opioid receptor mu 1): biochemical pActivity 6.0
- PSMD1 (proteasome 26S subunit, non-ATPase 1): biochemical pActivity 6.8
- RORC (RAR related orphan receptor C): biochemical pActivity 4.8
- S2: biochemical pActivity 7.8
- TP53 (tumor protein p53): biochemical pActivity 4.5
